Mesobuthus gibbosus: curated Gene Ontology annotations
Source: UniProt-GOA
Evidence codes: EXP inferred from experiment; ISS sequence or structural similarity

extracellular region (cellular component, GO:0005576)
- A0A059U906 (Potassium channel toxin alpha-KTx 14.5): located in, ISS
- A0A059U8Y9 (Antimicrobial peptide megicin-18): located in, EXP PMID:29896190
